CCDC160 (Homo sapiens): relations recorded in curated interaction databases

CCDC160 interacts with KIF14 (BioGRID) [PMID 31586073]; TSC1 (IntAct) [PMID 21653829].